Organism: Mus musculus
Source: Mouse Genome Informatics, Mammalian Phenotype annotations of single-gene genotypes

Genes whose perturbation gives this phenotype (1):
- Tmem67 (transmembrane protein 67): Tmem67<tm1Dgen>/Tmem67<tm1Dgen> PMID:23283079

Phenotype: meningocele
a protrusion of meninges through one or more defects in the the skull or spinal column, resulting in a cyst filled with cerebrospinal fluid; nervous tissue remains unaffected
Identifier: MP:0012259
Synonyms: meningeal cyst
Parent terms: is a open neural tube
